# octanol dehydrogenase (NAD+) activity

Organism: Saccharomyces cerevisiae S288C
Source: Gene Ontology annotations
Aspect: molecular function
Evidence codes: EXP inferred from experiment; IEA electronic annotation

Catalysis of the reaction: 1-octanol + NAD+ = 1-octanal + H+ + NADH.

Genes annotated directly (1):
- ADH1 (alcohol dehydrogenase ADH1): enables, EXP PMID:8463307; IEA

Identifier: GO:0004552
Parent terms: is a alcohol dehydrogenase (NAD+) activity
